Organism: Homo sapiens
Source: Enrichr library Rummagene transcription factors
Set type: gene sets mined from supplementary tables of open-access papers
Resource: https://rummagene.com/

Genes (1668):
AAMP, ABAT, ABCA7, ABCA8, ABCC1, ABCE1, ABHD17B, ABHD3, ACAA2, ACAD8, ACADL, ACADM, ACAT2, ACKR3, ACOX2, ACOXL, ACP3, ACP5, ACSL1, ACSL4, ACTA2, ACTB, ACTC1, ACTG2, ACTN1,
ACTR2, ACTRT1, ADAM28, ADAM9, ADAMTS1, ADAMTS5, ADAMTSL3, ADCY2, ADD3, ADGRA2, ADGRG1, ADH5, ADI1, ADRA2C, ADSS2, AFG3L2, AGGF1, AGL, AHSA1, AIDA, AJUBA, AK3, AKAP10, AKAP11, AKR1B1,
AKTIP, ALDH2, ALDH3A2, ALDH6A1, ALDH7A1, ALOX15B, AMD1, AMELX, AMELY, AMIGO2, AMY1A, AMY1B, AMY1C, AMY2A, AMY2B, ANAPC16, ANG, ANGEL2, ANGPT1, ANGPTL1, ANGPTL7, ANKH, ANKRD11, ANKRD22, ANKRD35,
ANKRD53, ANO1, ANO4, ANPEP, ANTXR2, ANXA1, ANXA2, ANXA2P2, ANXA3, ANXA6, AOC3, AP1B1, AP1S2, AP3S2, APCDD1, APOBEC3B, APOBEC3D, APOBEC3F, APOBEC3G, APOBEC3H, APP, APPL1, APPL2, AQP11, AQP3,
AR, ARC, ARF4, ARFGAP3, ARG2, ARHGAP29, ARHGAP5, ARHGAP6, ARHGEF12, ARID4B, ARL13B, ARL14, ARL5A, ARL6IP6, ARMC1, ARMCX1, ARPC1A, ARSJ, ARSK, ASAH1, ASB8, ASIC5, ASPA, ASRGL1, ASTN2,
ASXL2, ATM, ATP1A2, ATP2B1, ATP2C2, ATP5F1B, ATP5F1C, ATP6AP2, ATP6V0A4, ATP6V0E1, ATP6V1D, ATP6V1G1, ATP8B4, AUH, AUTS2, AVIL, AXIN2, AZGP1, B2M, B3GAT2, BAG2, BAG3, BAIAP2L1, BANK1, BARD1,
BARHL2, BASP1, BBX, BCAP29, BCAS1, BCCIP, BCL11A, BCL2, BDH2, BDNF, BEX1, BEX2, BGN, BHMT2, BIVM, BLZF1, BMAL1, BMERB1, BMI1, BMPR1A, BNIP3, BNIP3L, BOC, BOD1, BOD1L1,
BOD1L2, BRCC3, BRD2, BRD7, BRIP1, BTAF1, BTG1, BUB3, BZW1, C1D, C5, C6, C7, C8orf44-SGK3, CA12, CA14, CABYR, CACNA1G, CADM2, CALD1, CALM1, CALML3, CALR3, CALU, CAMK2G,
CAMK2N1, CAMK4, CAND2, CANX, CAP1, CAP2, CAPN6, CAPRIN1, CAPS2, CAPZA2, CAPZB, CARF, CARTPT, CASP1, CASP6, CAST, CAT, CAV1, CAV2, CAVIN2, CBFA2T2, CBX7, CC2D1A, CCDC112, CCDC117,
CCDC25, CCDC68, CCDC70, CCDC74A, CCDC74B, CCDC8, CCDC80, CCDC81, CCDC82, CCDC88A, CCK, CCN6, CCNC, CCND1, CCNE2, CCNG2, CCNI, CCNT2, CCP110, CCSER2, CD160, CD164, CD177, CD36, CD38,
CD46, CD47, CD59, CD9, CDADC1, CDC16, CDC40, CDC42BPA, CDC42EP3, CDC42EP4, CDC42EP5, CDC73, CDCA7, CDH1, CDH17, CDH19, CDH26, CDIN1, CDK17, CDKL5, CDKN1C, CELF2, CELSR1, CEP120, CEP170,
CEP19, CEP290, CEP350, CEP68, CES1, CES1P1, CES2, CETN2, CFAP300, CFAP70, CFD, CFHR3, CFHR4, CFL2, CGNL1, CHAC2, CHGB, CHMP2B, CHMP5, CHPT1, CHST15, CHST9, CIB4, CIBAR1, CILP,
CIRBP, CITED1, CKB, CKMT2, CLGN, CLIC3, CLIC6, CLINT1, CLIP4, CLK1, CLMN, CLOCK, CLU, CLXN, CMAS, CMBL, CMTM6, CMTM8, CMYA5, CNBP, CNGA1, CNN1, CNN2, CNN3, CNRIP1,
CNTN1, CNTN4, CNTRL, COBLL1, COIL, COL13A1, COL14A1, COL17A1, COL4A1, COL4A3, COL4A6, COL6A1, COL9A1, COMMD3-BMI1, COMMD4, COPG1, COPS9, COPZ2, COX7A2L, CPA3, CPA6, CPE, CPEB3, CPLX3, CPM,
CPNE4, CPQ, CRB1, CRBN, CREB1, CREG1, CRIM1, CRISPLD2, CRK, CRLS1, CROT, CRYAB, CRYM, CRYZ, CRYZL1, CSPP1, CSRP1, CSRP2, CST3, CSTA, CSTF2T, CTBP2, CTBS, CTDSP2, CTNNBL1,
CTSL, CTSV, CUL5, CUZD1, CXADR, CXCL12, CYB561, CYB5B, CYBRD1, CYCS, CYP20A1, CYP2C18, CYP2C19, CYP2C9, CYP3A43, CYP3A5, CYP4B1, CYP51A1, CYYR1, DAAM1, DACH1, DACH2, DAGLA, DBI, DCAKD,
DCN, DCTN4, DDX24, DDX3X, DDX42, DDX5, DEFB1, DEGS1, DEK, DENR, DERL1, DES, DHCR24, DHRS7, DHRS7C, DHX15, DIAPH2, DKK3, DLG1, DMD, DMGDH, DMKN, DMXL1, DNAH11, DNAJB4,
DNAJB5, DNAJB6, DNER, DNM1L, DOCK1, DPP4, DPT, DPYD, DPYS, DR1, DRC11, DSG2, DSP, DSTN, DUOX1, DUSP11, DUSP3, DUT, DYNC1I1, DYNC1LI2, DZIP1, EAF1, EAF2, EBP, ECHDC1,
ECM2, ECRG4, EDIL3, EDN3, EEF1A1, EEF1A1P5, EFEMP1, EFHD1, EFHD2, EFS, EGF, EHF, EHHADH, EID1, EID3, EIF1AX, EIF1AY, EIF1B, EIF3A, EIF3E, EIF4A2, EIF4B, EIF4G2, ELAVL1, ELF2,
ELN, ELOF1, ELOVL4, ELOVL5, ENDOD1, ENPP2, ENPP5, ENSA, EPAS1, EPHA3, EPHA7, EPHX2, EPM2AIP1, EPS8, EPSTI1, ERBIN, ERGIC2, ERI1, ERLEC1, ESD, ESRRG, ETV1, EVA1C, EXOC1, EXPH5,
EYA4, F11R, FABP4, FADS1, FADS2, FAM110B, FAM120A, FAM13C, FAM162A, FAM177A1, FAM217B, FANCC, FAXDC2, FBLN1, FBXL3, FBXL5, FBXO30, FBXO9, FCER1A, FDFT1, FERMT1, FERMT2, FES, FEZ1, FGF7,
FGFBP1, FGFR2, FHL1, FHL2, FILIP1L, FLNA, FLNC, FLRT3, FMR1, FN1, FNDC3A, FNDC4, FOSL1, FOXF1, FOXN3, FOXO1, FOXO3, FOXP1, FRMPD2, FRMPD2B, FSIP2, FSTL1, FTH1P19, FTHL17, FUNDC2,
FXYD3, FYRD1, FYTTD1, FZD10, FZD3, FZD7, G3BP2, GAB1, GABARAP, GABARAPL1, GABARAPL3, GABRE, GABRG1, GABRG3, GABRP, GALNT12, GAREM1, GARIN3, GAS1, GASK1A, GAST, GATA1, GATA3, GATM, GBP1,
GBP2, GBP3, GCLC, GCNT2, GDF10, GDPD2, GEMIN5, GET1, GGH, GGT6, GIMAP1, GJC1, GJE1, GLCE, GLI3, GLIPR1L1, GLIPR2, GLMP, GLO1, GLRX2, GLUD1, GLUD2, GLYR1, GMPR, GNA11,
GNAQ, GNAS, GNAZ, GNB1, GNG11, GNG4, GNGT1, GNMT, GNPTAB, GNRH1, GOLGA4, GOLM2, GPC1, GPD1L, GPM6B, GPR137C, GPR83, GPR87, GPRASP1, GPSM2, GPX3, GRAMD1C, GREB1, GRHL1, GSDME,
GSN, GSPT1, GSTA1, GSTA2, GSTA3, GSTA5, GSTM2, GSTM3, GSTP1, GSTT1, GSTT2, GSTT2B, GTF2IRD2, GTF2IRD2B, GYG1, H1-5, H2AC4, H2AC8, H3-3A, H3-5, H3C13, H3C14, H3C15, HACD1, HACD4,
HBB, HBD, HBP1, HDGFL3, HEPH, HERC6, HERPUD1, HGD, HHAT, HIF1A, HIGD1A, HLTF, HMBOX1, HMGB1, HMGCS1, HMGN1, HMGN2, HMGN5, HNMT, HNRNPA2B1, HNRNPAB, HNRNPR, HOMER2, HOXA10, HOXA13,
HOXA5, HOXB2, HOXB8, HOXD1, HOXD10, HPS1, HS3ST3A1, HSD17B3, HSD17B6, HSDL1, HSF2, HSP90AA1, HSP90AA4P, HSP90B1, HSP90B2P, HSPA4L, HSPA8, HSPB1, HSPB8, HSPH1, HTR2C, HTRA1, HUWE1, HYLS1, IBSP,
ICA1L, ID4, IDH1, IER3IP1, IFI44, IFIT1, IFIT1B, IFIT2, IFIT3, IFNLR1, IFT52, IFT57, IFT81, IGF1, IGF1R, IGF2R, IL9, ILK, INHBB, INSIG1, INTS2, IPO7, IRS1, ISCU, ISL1,
ITGA6, ITGB1, ITIH5, ITLN1, ITLN2, ITM2A, ITM2B, ITPR1, ITPR2, ITSN1, JAKMIP1, KANK1, KANK2, KARS1, KAT6A, KBTBD11, KBTBD7, KCNH5, KCNJ8, KCNK6, KCNMB1, KCTD14, KCTD20, KCTD8, KCTD9,
KDM2A, KDSR, KHDRBS1, KHDRBS2, KIDINS220, KIF18A, KIF21A, KIT, KL, KLF5, KLHL13, KLHL2, KLHL20, KLHL27, KLHL5, KLK1, KLK10, KLK11, KLK4, KLK6, KMT2C, KPNA3, KRAS, KRCC1, KRIT1,
KRR1, KRT13, KRT15, KRT2, KRT26, KRT5, KRTDAP, KYAT3, LACC1, LAMA4, LAMB3, LAMP2, LAMTOR3, LAPTM4A, LARGE1, LARP1, LARP7, LCORL, LDAH, LDB2, LDHB, LDLR, LEPROT, LGALS3, LGALS3BP,
LGALSL, LGI1, LGMN, LHFPL6, LIMA1, LINS1, LITAF, LMCD1, LMO2, LMO4, LONRF1, LPAR6, LPIN1, LRATD1, LRCH2, LRFN5, LRIF1, LRP11, LRP12, LRRC19, LRRC39, LRRCC1, LRRN3, LRRN4, LSAMP,
LYRM2, LYSET, MACROD2, MAD2L1, MAF, MAFB, MAGEH1, MAGI2, MAMDC2, MANSC1, MAOB, MAP10, MAP1LC3B, MAP1LC3B2, MAP3K1, MAP3K2, MAP4K3, MAP4K5, MAPK10, MAPK4, MAPK9, MAPKAP1, MARS2, MARVELD3, MAT2A,
MAT2B, MATN2, MATR3, MAVS, MBNL1, MCAM, MCM9, ME1, MEAF6, MECOM, MED1, MED13, MED21, MED23, MED6, MEIS1, MEIS2, MESP1, MGST1, MGST3, MIDEAS, MIS18BP1, MLLT10, MLLT3, MME,
MMP2, MMRN1, MNS1, MOAP1, MOCS2, MON1B, MORF4L1, MORF4L2, MPDZ, MPP1, MPPED2, MRFAP1, MRFAP1L1, MRPL1, MRPL3, MRPS23, MSMB, MSMO1, MT1X, MT2A, MTBP, MTDH, MTF2, MTMR4, MTMR9,
MTRF1L, MUC15, MYH11, MYL6, MYL9, MYLIP, MYOF, MYOT, NAA16, NAA50, NADK, NAGK, NAMPT, NANS, NAP1L1, NAP1L3, NAP1L5, NAV3, NBEA, NCKAP1, NCOA4, NDC80, NDFIP1, NDN, NDNF,
NDRG1, NDUFA5, NDUFS2, NECAP1, NEFH, NEGR1, NEK1, NEK7, NELFB, NELL1, NEU1, NEXN, NFE2L2, NFIA, NFIB, NIBAN1, NID2, NIPA1, NKAPL, NKX2-8, NKX3-1, NLGN1, NMI, NNT, NONO,
NOSTRIN, NPNT, NPPB, NPR3, NPTN, NR0B1, NR2E3, NR2F1, NR2F2, NR3C1, NR3C2, NREP, NRXN3, NSD3, NSRP1, NT5C2, NTF4, NUAK1, NUDT10, NUDT11, NUDT15, NUDT4, NUP42, NXPE4, OAT,
OAZ3, OCA2, OCIAD1, OGN, OMD, OPHN1, OSBP, OSBPL6, OSTC, OTULINL, OXR1, P2RY1, P3H2, PACRGL, PAH, PAIP2, PAK1, PAK1IP1, PALLD, PALMD, PAQR3, PARL, PASK, PAX3, PAXBP1,
PBDC1, PBRM1, PBX3, PCBP2, PCDH18, PCDH7, PCK1, PCM1, PCMT1, PCNP, PCOLCE2, PCP4, PCSK5, PDCD7, PDE11A, PDE4B, PDE6D, PDE7A, PDE8A, PDE8B, PDGFRA, PDIA6, PDPK1, PDPK2P, PDPN,
PDZRN4, PEBP4, PEG10, PENK, PERP, PEX3, PFN2, PGAM1, PGAM4, PGAP4, PGM3, PGRMC1, PHF11, PHF13, PHF5A, PHGDH, PHLDA2, PI4K2B, PICALM, PIEZO2, PIF1, PIGH, PIGX, PIK3C2A, PIK3CA,
PIK3CB, PIK3R1, PITPNB, PJA1, PJA2, PKHD1L1, PLAG1, PLAGL1, PLCL2, PLCXD3, PLD5, PLEKHA1, PLEKHA3, PLEKHA5, PLEKHH1, PLN, PLOD2, PLP1, PLP2, PLPBP, PLPP3, PLPP5, PLS3, PLSCR1, PMP22,
PNMA1, PNRC2, PODN, POF1B, POFUT2, POLK, POPDC2, PPARA, PPIC, PPIL4, PPM1D, PPM1K, PPP1CA, PPP1CB, PPP1R12A, PPP1R12B, PPP1R3B, PPP1R3C, PPP1R7, PPP2CB, PPP2R5C, PPP4R1, PPP4R2, PPP6R3, PRDX1,
PRDX3, PRIM2, PRKAB1, PRKAG1, PRKAR1A, PRKAR2B, PRKDC, PRND, PRNP, PRPH2, PRPS2, PRRC2C, PRRT2, PRRX1, PRSS16, PRSS23, PRSS50, PRXL2A, PSAP, PSAT1, PSMB2, PSMC2, PSMD10, PSMD11, PSMG2,
PTCHD1, PTGDS, PTGER2, PTH, PTMA, PTN, PTP4A2, PTPN11, PTPN9, PTPRB, PTPRM, PTPRO, PXMP2, PYGL, PYGM, QKI, R3HCC1L, RAB18, RAB1A, RAB23, RAB27A, RAB28, RAB2A, RAB31, RAB6A,
RAB6C, RAB6D, RAB9B, RAC1, RADX, RAI2, RALB, RANBP2, RANBP3L, RANBP9, RAP1A, RAP1B, RAP1BL, RARB, RARRES2, RASAL2, RASSF6, RB1CC1, RBAK, RBBP6, RBL2, RBM11, RBM7, RBMS1, RBMX2,
RBP7, RBPMS, RBPMS2, RCAN3, RCBTB1, RCN2, RDH11, RDX, RECQL4, REEP5, REV3L, RFPL1, RFPL2, RFPL3, RFPL4A, RFPL4AL1, RFXAP, RGN, RGS13, RGS5, RGS7, RHOA, RHOBTB3, RHOQ, RIMS3,
RIOK3, RLN1, RLN2, RMDN1, RMDN2, RNASE4, RND3, RNF128, RNF13, RNF146, RNF17, RNF6, RNPEP, RO60, ROBO1, ROBO3, ROCK1, ROCK2, RPE65, RPL17, RPL23A, RPL7L1, RPS20, RPS3A, RRAGC,
RSPO1, RSPO3, RSPRY1, RSRP1, RSU1, RTN4, RTN4RL1, RUNDC3B, RUNX1T1, RWDD2A, RXRA, RYBP, RYK, S100A10, S100A14, S100A16, S100B, S1PR4, S1PR5, SACM1L, SACS, SAMD9L, SAR1B, SARAF, SASH1,
SATB1, SBDS, SC5D, SCAF4, SCARB2, SCEL, SCG2, SCG3, SCGB2A1, SCGB2A2, SCHIP1, SCNN1A, SCOC, SCP2, SCPEP1, SCRG1, SCRN1, SDHD, SEC11C, SEC23A, SEC23B, SEC24D, SEC61G, SEC62, SEC63,
SELENOP, SELENOT, SEMA3C, SEMA4G, SENP7, SEPHS2, SERP1, SERPINA5, SERPINB13, SERPINF1, SERPINI1, SERTAD4, SESN1, SET, SETD5, SETSIP, SFN, SFRP1, SFT2D1, SGCB, SGCE, SGCG, SGK3, SH3BGRL, SHOC2,
SIAH1, SIAH2, SLC14A1, SLC15A2, SLC16A5, SLC16A9, SLC22A10, SLC22A17, SLC22A25, SLC22A3, SLC22A4, SLC22A9, SLC24A3, SLC25A16, SLC25A37, SLC25A4, SLC25A41, SLC27A6, SLC2A12, SLC2A5, SLC30A6, SLC33A1, SLC35A1, SLC35A5, SLC35F4,
SLC39A1, SLC39A10, SLC39A6, SLC39A7, SLC40A1, SLC5A8, SLC66A3, SLC71A1, SLC71A2, SLC7A8, SLIT2, SLMAP, SMAD4, SMARCA2, SMARCC2, SMC6, SMIM11, SMIM14, SMIM19, SMN1, SMN2, SMPD1, SMPDL3A, SMS, SMURF2,
SNAI2, SNAP25, SNCA, SNRPN, SNTB2, SNURF, SNX17, SNX25, SNX3, SNX7, SOAT1, SOCS6, SORBS2, SORCS2, SORD, SOX2, SP100, SPAG1, SPAG7, SPARCL1, SPART, SPATA18, SPATA2, SPCS1, SPCS2,
SPEG, SPINK5, SPOCK3, SPOP, SPRY2, SPTBN1, SPTSSB, SQLE, SRD5A2, SREBF2, SRI, SRP72, SRP9, SRPX, SRR, SRSF11, SRSF2, SRSF3, SRSF5, SRSF8, SS18, SSPN, SSX2IP, ST8SIA1, STAG2,
STARD3NL, STAT1, STAT3, STEAP1, STEAP1B, STEAP2, STK26, STK38, STOX2, STT3B, STX1B, STX7, STXBP3, SUGP2, SULT2B1, SUMO2, SUN3, SV2B, SVIL, SYAP1, SYCP2, SYF2, SYNC, SYNDIG1, SYNE2,
SYNM, SYPL1, SYT17, SYT4, SYTL2, TAF11, TAGLN, TAOK3, TAX1BP1, TBC1D8B, TBC1D9, TBL1XR1, TCEAL1, TCF21, TCF4, TCF7L1, TCF7L2, TDP2, TEF, TENT2, TENT5A, TEX30, TF, TFAP2B, TFRC,
TGFB3, TGFBR2, TGFBR3, TGM1, THOC1, THSD4, TIMP3, TIMP4, TLE2, TLR3, TM2D2, TM9SF2, TMBIM1, TMCO1, TMED10, TMED2, TMEM121B, TMEM132C, TMEM135, TMEM14A, TMEM14B, TMEM14C, TMEM14DP, TMEM14EP, TMEM158,
TMEM168, TMEM254, TMEM35A, TMEM45A, TMEM59, TMEM79, TMEM87B, TMPRSS2, TMTC2, TNC, TNFAIP8, TNFRSF19, TNPO3, TOGARAM1, TOMM70, TOP1, TOPBP1, TOPORS, TP63, TPM1, TPM2, TPM4, TPMT, TRAF3IP2, TRAM1,
TRAPPC8, TRIM2, TRIM23, TRIM34, TRIM7, TRNT1, TRO, TRPC4, TRPM7, TRPS1, TSC22D1, TSC22D2, TSC22D3, TSGA10, TSHZ1, TSHZ2, TSHZ3, TSLP, TSPAN2, TSPAN7, TSPAN8, TSPYL5, TTC1, TTC39A, TTC7B,
TUB, TUBA1A, TUFM, TUG1, TUSC3, TVP23B, TVP23C, TVP23C-CDRT4, TXNDC12, TXNIP, TXNRD1, UBA7, UBE2L6, UBE2Q2, UBXN4, UCHL1, UCMA, UFM1, UGP2, UNC13C, UNC50, UNC5B, UNC5D, UPF2, UPF3B,
UPK3A, URI1, USP13, USP33, VAMP1, VAMP7, VBP1, VCPKMT, VDAC3, VEZF1, VGLL3, VILL, VIM, VIT, VPS13C, VPS26A, VPS29, VPS4B, VPS50, VSNL1, VWA5A, VXN, WBP4, WDFY1, WDR47,
WDR82, WFDC2, WFDC5, WIF1, WNT16, WSB1, XKR6, XPNPEP1, XPO1, XPOT, XRCC6, YES1, YWHAG, YWHAQ, YWHAZ, YY1, ZBTB20, ZBTB38, ZC3H12A, ZC3H18, ZCCHC17, ZCCHC24, ZDHHC15, ZEB2, ZFAND6,
ZFP1, ZFP36L2, ZFP37, ZFP64, ZFP82, ZFP90, ZFYVE9, ZHX1, ZMAT1, ZMAT3, ZMYM6, ZMYND11, ZNF107, ZNF117, ZNF12, ZNF148, ZNF180, ZNF185, ZNF208, ZNF22, ZNF24, ZNF25, ZNF267, ZNF280D, ZNF287,
ZNF334, ZNF395, ZNF397, ZNF426, ZNF454, ZNF462, ZNF486, ZNF490, ZNF493, ZNF503, ZNF506, ZNF512, ZNF521, ZNF532, ZNF569, ZNF595, ZNF600, ZNF644, ZNF652, ZNF654, ZNF679, ZNF708, ZNF716, ZNF718, ZNF722,
ZNF726, ZNF728, ZNF729, ZNF732, ZNF735, ZNF791, ZNF800, ZNF880, ZNF90, ZNF91, ZNF99, ZNG1A, ZNG1B, ZNG1C, ZNG1E, ZNG1F, ZNRF3, ZSCAN18

Gene set: PMC2866657-pone.0010547.s001.xls-ERG-high-GENES DOWNREGULATED IN ERGhigh ERG
Study: PMC2866657
